Organism: Homo sapiens
Source: miEAA, miRWalk GO mature

microRNAs (14):
hsa-miR-16-5p, hsa-miR-17-5p, hsa-miR-181a-5p, hsa-miR-18a-3p, hsa-miR-26b-5p, hsa-miR-335-5p, hsa-miR-423-5p, hsa-miR-433-3p, hsa-miR-484, hsa-miR-615-3p, hsa-miR-7-5p, hsa-miR-877-3p, hsa-miR-877-5p, hsa-miR-92a-3p

microRNA set: GO0016236 macroautophagy
